Regulon: TCP20 binding targets
Species: Arabidopsis thaliana
Database: Plant Cistrome DAP-seq (O'Malley et al. 2016)
Family: TCP
Product: TEOSINTE BRANCHED 1, cycloidea, PCF (TCP)-domain family protein 20
GEO sample: GSM1925658
Assay: DAP-seq on native, methylated leaf genomic DNA
Peaks: 1167
Target rule: peak summit from 1,000 bp upstream to 200 bp downstream of the gene start

Genes with a peak near their start (442):
AAH, ABCB21, ABCB23, ABCG5, ACP4, ACR9, ACYB-2, AGO6, AGO9, AHL22, APC6, APG8H, APX1, ARF19, ARI11, ARK2, ARP4, ASE2, ASY1, AT1G01320, AT1G02660, AT1G02670, AT1G04150, AT1G04480, AT1G04990,
AT1G05136, AT1G05650, AT1G05860, AT1G06002, AT1G07870, AT1G07885, AT1G09421, AT1G12230, AT1G12490, AT1G12990, AT1G13530, AT1G15800, AT1G15810, AT1G20070, AT1G20870, AT1G20875, AT1G20880, AT1G20890, AT1G25520, AT1G28400, AT1G31319, AT1G33420, AT1G33910, AT1G42120, AT1G43624,
AT1G60890, AT1G61640, AT1G62290, AT1G62301, AT1G63640, AT1G64140, AT1G64142, AT1G66290, AT1G67390, AT1G69000, AT1G70185, AT1G70190, AT1G70750, AT1G71110, AT1G71210, AT1G72175, AT1G76460, AT1G77040, AT1G78760, AT1G78880, AT1G78882, AT1G78890, AT1G79030, AT1G79470, AT1G80130,
AT1G80831, AT2G01020, AT2G01021, AT2G01023, AT2G05760, AT2G11405, AT2G13720, AT2G15500, AT2G21520, AT2G23020, AT2G23650, AT2G25520, AT2G31210, AT2G33280, AT2G35880, AT2G36350, AT2G36370, AT2G39950, AT2G41231, AT2G41250, AT2G41770, AT2G41780, AT2G42100, AT2G42150, AT2G43340,
AT2G43370, AT2G44660, AT2G44830, AT2G45590, AT2G46000, AT2G46380, AT2G46580, AT2G47370, AT2G47380, AT3G01400, AT3G04000, AT3G04850, AT3G06142, AT3G06470, AT3G07425, AT3G08762, AT3G09140, AT3G10415, AT3G12290, AT3G12590, AT3G13880, AT3G14410, AT3G15200, AT3G15220, AT3G15585,
AT3G17020, AT3G18770, AT3G20300, AT3G20640, AT3G24780, AT3G27210, AT3G29791, AT3G32030, AT3G32940, AT3G43270, AT3G44380, AT3G46430, AT3G46540, AT3G49230, AT3G50340, AT3G50650, AT3G50651, AT3G53950, AT3G55735, AT3G56320, AT3G56330, AT3G57810, AT3G57880, AT3G58730, AT3G61826,
AT3G62060, AT3G63270, AT4G01130, AT4G01328, AT4G01330, AT4G02800, AT4G04190, AT4G07380, AT4G07524, AT4G10010, AT4G10940, AT4G14200, AT4G14350, AT4G16750, AT4G17560, AT4G17670, AT4G20930, AT4G24290, AT4G25070, AT4G25580, AT4G26555, AT4G26770, AT4G28240, AT4G29310, AT4G30770,
AT4G30830, AT4G30940, AT4G31441, AT4G31615, AT4G32030, AT4G34750, AT4G34975, AT4G35320, AT4G35335, AT4G35750, AT4G35880, AT4G39360, AT4G39985, AT5G02340, AT5G02580, AT5G03310, AT5G05910, AT5G06970, AT5G06980, AT5G10340, AT5G11230, AT5G13560, AT5G14230, AT5G14690, AT5G14790,
AT5G15948, AT5G15950, AT5G16250, AT5G17270, AT5G17350, AT5G18590, AT5G20430, AT5G21020, AT5G21280, AT5G21940, AT5G22520, AT5G24155, AT5G24610, AT5G24810, AT5G24820, AT5G27920, AT5G33421, AT5G37570, AT5G38300, AT5G40050, AT5G40060, AT5G40700, AT5G40855, AT5G40860, AT5G41670,
AT5G41675, AT5G41680, AT5G45210, AT5G47430, AT5G47435, AT5G48220, AT5G49120, AT5G49138, AT5G52330, AT5G54865, AT5G55180, AT5G56240, AT5G56460, AT5G57000, AT5G57410, AT5G57885, AT5G57887, AT5G58110, AT5G59020, AT5G61997, AT5G62570, AT5G64780, AT5G64790, AT5G65470, AT5G66290,
AT5G66770, AT5G67455, ATHM3, ATRER1C1, ATSIK, AXL, BBX16, BBX28, BBX9, BES1, BGAL1, BGAL10, BGAL12, BIM2, BIO2, BON1, BON2, BRG2, BRM, BT2, BT5, BZR1, CAS1, CAT8, CCA1,
CDT1B, CER1, CES, CESA5, CESA6, CHR42, CIA2, CIP1, CKX5, CMPG2, COL4, COL9, COP1, COR314-TM2, COR47, cpHsc70-1, CRF6, CRN, CSY3, CXIP2, CYCA1;2, CYP79F1, DAN1, DCP2, DDF1,
DMS11, EBS1, ELF9, EPC1, ERS2, EXL3, EXO70A2, EXO70H4, FAB1D, FBH3, FLA12, FLA9, FTSH11, G3Pp4, GBF2, GBF3, GGH1, GID1B, GLCAK, GLR5, GLY3, GolS2, GOX2, GT2, GTE2,
GTE7, GUT2, HA2, HAM4, HLL, HSFA3, HY2, HY5, IAA10, IAA11, INT4, INV-E, iPGAM1, IQD1, iqd2, iqd32, Iqd4, KAK, KIPK, LAC16, LBD18, LBD4, LBD41, MAP65-1, MAP65-2,
MGP3, MIPS1, MLP168, MRLK, MYA1, MYB118, MYB120, NAC004, NAGS2, NAS2, NEF1, NEK4, NET2B, NET3A, NIA1, NIMIN-3, NPSN11, NRAMP1, NTF2A, NUDT16, OASA2, OFP1, PAP1, PHR1, PIL2,
PIP3, PLDALPHA1, PnsL4, POM1, PUB9, RABA4B, RABA4C, RAD23A, RAV1, RBL14, RBP47A, RBP47B, RBR1, RDUF1, RHA2B, RHD3, RLP39, RLP41, RLP42, RPK1, RPN1A, RPS15, RRP41, RSZ21, RTFL15,
SBE2.2, SBH2, SCPL49, SD2-5, SHV3, SIG4, SNRK2.10, SNRK2.4, SPD1, SPIK, SPL1, SPL12, STO, TBL10, TCP11, TIC, Tic62, TMN1, TPPH, TPPI, TPR2, UBC25, UBP15, UBQ10, UMAMIT10,
VAD1, VEL1, VLN1, VMA10, WDL1, WIP3, WRKY11, WRKY21, WRKY32, WRKY39, WRKY47, XIH, XLG1, YLMG1-1, ZAP1, ZFN2, ZIF1
